GO term: type I terminal bouton
Species: Drosophila melanogaster
Database: Gene Ontology annotations
Description: Terminal inflated portion of the axon of a glutamatergic neuron, containing the specialized apparatus necessary to release neurotransmitters that will induce the contraction of muscle. The axon terminus is considered to be the whole region of thickening and the terminal bouton is a specialized region of it.
Identifier: GO:0061174
Synonyms: type I terminal button
Parent terms: is a terminal bouton
Child terms with annotated genes: type Ib terminal bouton (9); type Is terminal bouton (7); subsynaptic reticulum (12)
Aspect: cellular component
Evidence codes: IBA biological aspect of ancestor; IDA direct assay; IMP mutant phenotype

Genes annotated directly (12):
- Atg8a (Autophagy-related 8a): located in, IDA PMID:27720484
- CASK (CASK): located in, IDA PMID:19379781
- cpx (complexin): located in, IDA PMID:27525480
- dlg1 (discs large 1): located in, IDA PMID:24046358
- EndoA (Endophilin A): located in, IDA PMID:27720484
- Fas2 (Fasciclin 2): located in, IDA PMID:19379781
- kek6 (kekkon 6): is active in, IBA | located in, IDA PMID:28846707
- Lrrk (Leucine-rich repeat kinase): located in, IDA PMID:27720484
- Nrx-1 (Neurexin 1): located in, IDA PMID:19379781; IMP PMID:19379781
- par-1 (par-1): located in, IDA PMID:17224403
- Pldn (Pallidin): located in, IDA PMID:28317021
- Synj (Synaptojanin): located in, IDA PMID:28331029

Further genes annotated to more specific terms (17):
Abp1, Alk, cact, Csp, DCTN1-p150, dl, ena, Fak, jeb, metro, Past1, pum, ric8a, SH3PX1, stau, Synd, Vps35
